chromosome segregation
Candida parapsilosis CDC317, Gene Ontology annotations

The process in which genetic material, in the form of chromosomes, is organized into specific structures and then physically separated and apportioned to two or more sets. In eukaryotes, chromosome segregation begins with the condensation of chromosomes, includes chromosome separation, and ends when chromosomes have completed movement to the spindle poles.

Identifier: GO:0007059
Synonyms: chromosome division
Parent terms: is a cell cycle process
Child terms with annotated genes: spindle assembly (7); chromosome separation (2); nuclear chromosome segregation (34)
Aspect: biological process
Evidence codes: IEA electronic annotation

Genes annotated directly (2):
- CPAR2_110120 (uncharacterized protein): acts upstream of or within, IEA
- CPAR2_206070 (uncharacterized protein): acts upstream of or within, IEA

Further genes annotated to more specific terms (34):
AFL1, ASK1, BRN1, BUB1, CDC14, CDC23, CDC28, CDC5, CLB2, CMD1, CPAR2_201070, CPAR2_201100, CPAR2_201680, CPAR2_204760, CPAR2_500790, CPAR2_801150, CPAR2_805460, CPAR2_805780, HHT2, HHT21, HRR25, HSK3, HTA2, IPL1, MCD1,
MPS1, NUF2, PDS5, PPH21, SPC34, SPO11, TOP2, TPD3, TUB4
